COL4A1-related disorder
Homo sapiens, GenCC gene-disease validity submissions

Identifier: MONDO:0800461

Genes (1):
- COL4A1 (collagen type IV alpha 1 chain): definitive (autosomal dominant, ClinGen) PMID:1635341 PMID:16107487
